Organism: Mus musculus
Source: PanglaoDB
Organ: Thyroid
Germ layer: Endoderm

Canonical markers (8):
Dio1 Foxe1 Iyd Prlr Slc16a11 Slc26a7 Tg Tpo

Other markers (6):
- Asgr1 (asialoglycoprotein receptor 1)
- Cdh16 (cadherin 16)
- Kcnip3 (Kv channel interacting protein 3, calsenilin)
- Slc6a4 (solute carrier family 6 (neurotransmitter transporter, serotonin), member 4)
- Tshr (thyroid stimulating hormone receptor)
- Ttf1 (transcription termination factor, RNA polymerase I)

Cell type: Follicular cells
